BIXIN
Homo sapiens, Probes & Drugs

Targets (5):
- ALDH1A1 (aldehyde dehydrogenase 1 family member A1): biochemical pActivity 4.62
- KDM4E (lysine demethylase 4E): biochemical pActivity 4.4
- MAPT (microtubule associated protein tau): biochemical pActivity 4.72
- FFP: biochemical pActivity 4.15
- TDP1 (tyrosyl-DNA phosphodiesterase 1): biochemical pActivity 5.0
